Organism: Homo sapiens
Source: DisGeNET, all sources
Class: Neoplastic Process

Score 0.3 or more (5):
- YWHAE (tyrosine 3-monooxygenase/tryptophan 5-monooxygenase activation protein epsilon)
- SUZ12 (SUZ12 polycomb repressive complex 2 subunit)
- JAZF1 (JAZF zinc finger 1)
- NUTM2A (NUT family member 2A)
- NUTM2B (NUT family member 2B)

Score 0.1 to 0.3 (2):
- PHF1 (PHD finger protein 1)
- BCOR (BCL6 corepressor)

Score below 0.1, mostly text-mined (68):
- EPC1 (enhancer of polycomb 1)
- ZC3H7B (zinc finger CCCH-type containing 7B)
- CTNNB1 (catenin beta 1)
- MEAF6 (MYST/Esa1 associated factor 6)
- NUTM2D (NUT family member 2D)
- CCND1 (cyclin D1)
- KIT (KIT proto-oncogene, receptor tyrosine kinase)
- MME (membrane metalloendopeptidase)
- PGR (progesterone receptor)
- AR (androgen receptor)
- CD38 (CD38 molecule)
- DIO1 (iodothyronine deiodinase 1)
- EGFR (epidermal growth factor receptor)
- ESR1 (estrogen receptor 1)
- PDGFRB (platelet derived growth factor receptor beta)
- VIM (vimentin)
- IFITM1 (interferon induced transmembrane protein 1)
- ZC3H7A (zinc finger CCCH-type containing 7A)
- EZHIP (EZH inhibitory protein)
- ABL1 (ABL proto-oncogene 1, non-receptor tyrosine kinase)
- ACTB (actin beta)
- JAG1 (jagged canonical Notch ligand 1)
- ALB (albumin)
- ALK (ALK receptor tyrosine kinase)
- AMHR2 (anti-Mullerian hormone receptor type 2)
- B2M (beta-2-microglobulin)
- CALD1 (caldesmon 1)
- CAV1 (caveolin 1)
- CDKN2A (cyclin dependent kinase inhibitor 2A)
- CRP (C-reactive protein)
- CYP19A1 (cytochrome P450 family 19 subfamily A member 1)
- DES (desmin)
- GNRHR (gonadotropin releasing hormone receptor)
- GSTZ1 (glutathione S-transferase zeta 1)
- HDAC1 (histone deacetylase 1)
- HDAC2 (histone deacetylase 2)
- HMBS (hydroxymethylbilane synthase)
- HPRT1 (hypoxanthine phosphoribosyltransferase 1)
- HSPA4 (heat shock protein family A (Hsp70) member 4)
- IL6 (interleukin 6)
- KDR (kinase insert domain receptor)
- MTTP (microsomal triglyceride transfer protein)
- NTRK1 (neurotrophic receptor tyrosine kinase 1)
- PDGFRA (platelet derived growth factor receptor alpha)
- PPP4C (protein phosphatase 4 catalytic subunit)
- SFRP4 (secreted frizzled related protein 4)
- TBP (TATA-box binding protein)
- TGFBR1 (transforming growth factor beta receptor 1)
- TNF (tumor necrosis factor)
- TP53 (tumor protein p53)
- TTR (transthyretin)
- UBC (ubiquitin C)
- TKTL1 (transketolase like 1)
- ARID1A (AT-rich interaction domain 1A)
- PCLAF (PCNA clamp associated factor)
- MED12 (mediator complex subunit 12)
- BRD8 (bromodomain containing 8)
- DIDO1 (death inducer-obliterator 1)
- PRPF31 (pre-mRNA processing factor 31)
- MBTD1 (mbt domain containing 1)
- HHAT (hedgehog acyltransferase)
- SLC7A10 (solute carrier family 7 member 10)
- C10orf67 (chromosome 10 open reading frame 67)
- BTBD8 (BTB domain containing 8)
- MALAT1 (metastasis associated lung adenocarcinoma transcript 1)
- LINC01194 (long independently transcribed non-coding RNA 1194)
- MIRLET7B (microRNA let-7b)
- MIR373 (microRNA 373)

Disease: Endometrial Stromal Sarcoma
UMLS: C0206630
